# Trichilemmoma

Organism: Rattus norvegicus
Source: Rat Genome Database disease ontology annotations
Evidence codes: ISO sequence orthology

A benign tumour originating from the outer root sheath of the hair follicle. (HPO)

Genes annotated directly (1):
- Hras (HRas proto-oncogene, GTPase): ISO PMID:24890286

Identifier: DOID:9000294
Synonyms: Tricholemmoma
Parent terms: is a hair follicle neoplasm
